viability: decreased (methyl methanesulfonate)
Saccharomyces cerevisiae S288C, Saccharomyces Genome Database phenotype annotations

Parent terms: is a viability: decreased

Genes whose perturbation gives this phenotype (1):
- AHA1 (Aha1p): null, classical genetics, survival of cells treated with MMS decreases from 80% in wt cells to 30% in the null mutant PMID:36260391
